AG1478 (Tyrphostin)
Homo sapiens, DSigDB

Evidence: kinase inhibitor profiling, MRC panel

Targets (12):
- AURKA (aurora kinase A): 15.0% of control activity at 10.00uM
- BTK (Bruton tyrosine kinase): 15.0% of control activity at 10.00uM
- ERBB4 (erb-b2 receptor tyrosine kinase 4): 3.0% of control activity at 10.00uM
- FLT1 (fms related receptor tyrosine kinase 1): 5.0% of control activity at 10.00uM
- IRAK4 (interleukin 1 receptor associated kinase 4): 11.0% of control activity at 10.00uM
- MAPK14 (mitogen-activated protein kinase 14): 12.0% of control activity at 10.00uM
- MINK1 (misshapen like kinase 1): 14.0% of control activity at 10.00uM
- MKNK1 (MAPK interacting serine/threonine kinase 1): 7.0% of control activity at 10.00uM
- MYLK (myosin light chain kinase): 14.0% of control activity at 10.00uM
- RIPK2 (receptor interacting serine/threonine kinase 2): 10.0% of control activity at 1.00uM; 14.0% of control activity at 10.00uM
- SRC (SRC proto-oncogene, non-receptor tyrosine kinase): 8.0% of control activity at 10.00uM
- YES1 (YES proto-oncogene 1, Src family tyrosine kinase): 5.0% of control activity at 10.00uM
